Organism: Homo sapiens
Source: Enrichr library Pfam InterPro Domains
Set type: genes whose proteins contain a domain or belong to a family
Resource: ftp://ftp.ebi.ac.uk/pub/databases/interpro/

Genes (37):
EYA2, PUDP, HDHD3, ATP11B, ATP2B3, ATP1A1, ATP2B1, PSPH, ENOPH1, ATP11C, IPR005834, ATP8A1, ATP11A, HDHD2, EYA4, ATP12A, ATP9A, ATP13A2, ATP1A3, ATP13A3, ATP2C1, PDXP, ATP2A1, ATP2A3, ATP1A4,
ATP13A1, EYA3, ATP2A2, ATP4A, NANP, ATP2B2, ATP1A2, EPHX2, ACAD10, PGP, EYA1, ATP7B

Gene set: Dehalogen-like hydro
